Organism: Homo sapiens
Source: Probes & Drugs

Targets (4):
- SLC6A2 (solute carrier family 6 member 2): cellular pActivity 8.52
- HTR1A (5-hydroxytryptamine receptor 1A): cellular pActivity 7.24
- SLC6A4 (solute carrier family 6 member 4): cellular pActivity 7.58
- SLC6A3 (solute carrier family 6 member 3): cellular pActivity 5.97

Compound: PD181581
